familial hemophagocytic lymphohistiocytosis 3
Danio rerio, Alliance of Genome Resources disease annotations

A hemophagocytic lymphohistiocytosis that has material basis in a mutation of the UNC13D gene on chromosome 17q25.1.

Identifier: DOID:0110923
Synonyms: FHL3; HLH3; HPLH3; UNC13D-RELATED CONDITION
Parent terms: is a autosomal recessive disease; is a Familial Hemophagocytic Lymphohistiocytoses
Evidence codes: IEA electronic annotation

Associated genes (1):
- unc13d (unc-13 homolog D (C. elegans)): implicated via orthology, IEA based on UNC13D (Hsa), Unc13d (Mmu); IEA based on UNC13D (Hsa)
